# GOBP_CELL_CELL_JUNCTION_MAINTENANCE

Organism: Homo sapiens
Source: MSigDB 2026.2.Hs, GO biological process

cell-cell junction maintenance

Members (22):
AFDN CAMSAP3 CD177 CLDN3 CNTNAP1 CSF1R DSC1 DSP F2R F2RL1 FERMT2 INAVA KIFC3 KIRREL1 MTSS1 NLGN2 PARD6A PKP1 PLEKHA7 PRTN3 TJP1 WHRN

Exact source: GO:0045217
